mmu-miR-125b-1-3p
Mus musculus, DIANA-TarBase v9

Targets supported by HITS-CLIP (357):
Kdm5a, Pum2, Chd7, Plod1, Pogz, Slco3a1, Notch2, Ctsd, Cd47, Kmt2d, Ca13, Sdc3, Fxr1, Rev3l, Usf3, Osbp, Kdm6a, Terf1, Ccnd2, Macf1, Zfp217, Atp5po, Clasp1, Eps8, Kdm3a,
Nedd4, Rasal2, Pfkl, Asf1a, Myh1, Actn1, Gabpb2, Efr3a, Pkd2, Scaf11, Trmt1, Spag9, Cers2, Ahdc1, Glud1, Tmem33, Ints6, Ccndbp1, Kdm5b, Ahcyl1, Cdc42bpa, Mocs2, Rapgef1, Nup153, Wls,
Swap70, Svil, Ppp2r2d, Gpbp1l1, Skil, Bmal1, Srgap3, Ahnak, Rhobtb1, Coq8a, Pebp1, Nr2c2, Ctnnb1, Rai14, Myom1, Slc25a16, Atrx, Clasp2, Rnf19b, Mepce, Plec, Ankib1, Rlim, Ammecr1l, Smg7,
Tia1, Zfp280b, Csde1, Pi4ka, Cpne3, Mysm1, Thoc1, Selenom, Pcm1, Ak4, Tns2, Osbpl8, Ankrd52, Setd5, Dst, Gpr180, Slc38a2, Prag1, Klc1, Clta, Itsn2, Fndc3b, Gpn1, Gxylt1, Adgrg6,
Dicer1, Usp24, Mosmo, Zfp827, Dlg1, Cse1l, Sec24b, Zfp91, Ablim1, Gnas, Cars1, Glg1, Chd9, Rbm25, Birc6, Ppp4r1, Aco1, Dync1li2, Fem1c, Bag6, Chd1, Yy1, Csrnp2, Prkaca, Aplp2,
Arid3a, Tnrc6b, Mob4, Arid1b, Cpsf6, Ppp2r5e, Cirbp, Itga3, Csnk1g2, Pnisr, Jmjd1c, Cdc14b, Vezf1, Hoxa9, Reps1, Ankrd17, Bptf, Camk2g, Slc11a2, Sos2, Cep120, Atp2a2, Taf9, Herc1, Cemip2,
Wdr37, Pxmp4, Erbin, Ipo8, Tln1, Hspg2, Tpbg, Pak2, Kmt2a, Tet3, Ubn1, Golgb1, Ppp1r3a, Fos, Cpeb1, Trib1, Adipor1, 1110002E22Rik, Wasf2, Hapstr1, Lrp5, Nde1, Arcn1, Ash1l, Pptc7,
Phf2, Prpf38b, Phf20l1, Nkrf, H3c11, Yes1, Syvn1, Igsf8, Rreb1, Rbms1, Epb41l2, Nin, Dmpk, Foxn3, Eif3f, Vma21, Rnasek, Cul4b, Ddx3x, Notch3, Tbpl1, Mideas, Ep300, Qpctl, Ddx6,
Ankhd1, Nsmf, Lrrk1, Kif3b, Ccdc134, Slc9a6, Tnrc6c, Erp44, Zfhx4, Dock5, Lemd3, Plp2, Dusp7, Atxn7l3, Nsd1, Cand1, Fndc3a, Kpnb1, Il6st, Ipo7, Mtmr3, Camsap1, Mtch1, Ahctf1, Tpr,
Rpl37, Atp13a3, Ctsb, Adamts2, Ryk, Itgav, Vcpip1, Git1, Kmt2b, Capza2, Ibtk, Akap9, Crebzf, Zfhx3, Rab11fip2, Nt5c1a, Dus4l, Idh3g, Ppp4r3b, Zc3h7b, Zfp362, Ssh2, Ddb1, Zbtb5, Chsy1,
Sytl2, Tead1, Oga, Col5a1, Thap1, Dolk, Traf2, M6pr, Naif1, Kbtbd3, Dnajc7, Celf1, Usp28, Rara, Fyttd1, Kif3a, Ncor1, Fsd1l, Acvr2a, Tcf25, Mga, Nampt, Sema3b, Setbp1, Abcf1,
Ap3b1, Sec23a, Hk1, Ciao2b, Mef2c, Cibar1, Atp11c, Zfr, Ube2j1, Rictor, Myl2, Ttn, Ophn1, Mff, Ppp1r12a, Tcf4, Zfp532, Braf, Tnks, Bop1, Ahcyl2, Uhmk1, Sacs, Tnks2, Dazap2,
Irf4, Egr1, Pcdh1, Casd1, Itpr3, Sec61a1, Mybbp1a, Golt1b, Casz1, Gpam, Retreg1, Nploc4, Ywhae, Kremen1, Fcho2, Gmfb, Picalm, Dpy19l3, Dclk1, Arhgef2, Ing4, Coro1c, Atxn1, Rpn2, Pbx2,
Lgals8, Seh1l, Usp47, Psap, Aqp5, Ssb, Stag2, Lmbr1l, Acot13, Dab2ip, Ppp2r3a, Casq2, Zmynd19, Cic, Cul4a, Mmadhc, Zfp516, Pdp1, Akap6, Cat, Tmem120b, Chd3, Hectd1, Itm2b, Rmp64,
Clcn3, Socs7, Zfp280d, Rbm6, Tanc2, Kcnd2, Pex19
